Relations of Homo sapiens SS18L2 in curated interaction databases, through Pathway Commons

SS18L2 interacts with ACTL6A (BioGRID) [PMID 33961781]; ACTL6B (BioGRID) [PMID 33961781]; AHR (BioGRID) [PMID 33961781]; ARID1A (IntAct/BioGRID) [PMID 33961781, 35016035]; ARID1B (IntAct/BioGRID) [PMID 33961781, 35016035]; BCL7A (BioGRID) [PMID 33961781]; BCL7B (BioGRID) [PMID 33961781]; BICRA (IntAct/BioGRID) [PMID 33961781, 35016035]; BICRAL (IntAct/BioGRID) [PMID 33961781, 35016035]; BRD9 (IntAct/BioGRID) [PMID 33961781, 35016035]; CBFA2T3 (BioGRID) [PMID 33961781]; CBX4 (IntAct/BioGRID) [PMID 26496610]; CHCHD2 (BioGRID) [PMID 33961781]; CIZ1 (IntAct/BioGRID) [PMID 33961781, 35016035]; CLEC3A (BioGRID) [PMID 33961781]; CNOT2 (IntAct/BioGRID) [PMID 26496610]; CPVL (IntAct) [PMID 35016035]; CRAMP1 (IntAct/BioGRID) [PMID 28514442, 33961781]; DCAF15 (BioGRID) [PMID 31452512]; DLG3 (IntAct/BioGRID) [PMID 26496610]; DPF1 (BioGRID) [PMID 33961781]; DPF2 (BioGRID) [PMID 33961781]; DPF3 (BioGRID) [PMID 33961781]; DYNC2H1 (IntAct) [PMID 35016035]; EMC2 (IntAct/BioGRID) [PMID 32296183].
SS18L2 interacts with FBXO7 (BioGRID) [PMID 27503909]; GNG3 (IntAct/BioGRID) [PMID 32296183]; GON4L (IntAct/BioGRID) [PMID 33961781, 35016035]; H2AC11 (BioGRID) [PMID 33961781]; H2AC13 (BioGRID) [PMID 33961781]; H2AC15 (BioGRID) [PMID 33961781]; H2AC16 (BioGRID) [PMID 33961781]; H2AC17 (BioGRID) [PMID 33961781]; H2AC20 (BioGRID) [PMID 33961781]; H2AC4 (BioGRID) [PMID 33961781]; H2AC8 (BioGRID) [PMID 33961781]; H2AX (IntAct/BioGRID) [PMID 28514442, 33961781]; H2BC10 (BioGRID) [PMID 33961781]; H2BC26 (BioGRID) [PMID 33961781]; H2BC4 (BioGRID) [PMID 33961781]; H2BC6 (BioGRID) [PMID 33961781]; H2BC7 (BioGRID) [PMID 33961781]; H2BC8 (BioGRID) [PMID 33961781]; H4C1 (BioGRID) [PMID 30804502]; H4C11 (BioGRID) [PMID 30804502]; H4C12 (BioGRID) [PMID 30804502]; H4C13 (BioGRID) [PMID 30804502]; H4C14 (BioGRID) [PMID 30804502]; H4C15 (BioGRID) [PMID 30804502]; H4C16 (BioGRID) [PMID 30804502].
SS18L2 interacts with H4C2 (BioGRID) [PMID 30804502]; H4C3 (BioGRID) [PMID 30804502]; H4C4 (BioGRID) [PMID 30804502]; H4C5 (BioGRID) [PMID 30804502]; H4C6 (BioGRID) [PMID 30804502]; H4C8 (BioGRID) [PMID 30804502]; H4C9 (BioGRID) [PMID 30804502]; HAUS8 (BioGRID) [PMID 33961781]; IFT46 (IntAct) [PMID 35016035]; KLF9 (IntAct/BioGRID) [PMID 35140242]; LYPD6 (IntAct/BioGRID) [PMID 32296183]; MBD5 (IntAct/BioGRID) [PMID 32296183]; MCTS1 (IntAct) [PMID 35016035]; MRPL12 (IntAct) [PMID 35016035]; NRBP1 (IntAct) [PMID 35016035]; PPM1J (BioGRID) [PMID 33961781]; RAF1 (IntAct/BioGRID) [PMID 26496610]; RANGRF (IntAct) [PMID 35016035]; RAP1GDS1 (IntAct) [PMID 35016035]; RBM24 (BioGRID) [PMID 33961781]; RPL37 (BioGRID) [PMID 33961781]; RTEL1 (BioGRID) [PMID 26496610]; SEC23A (IntAct) [PMID 35016035]; SELENBP1 (BioGRID) [PMID 33961781]; SLAIN2 (IntAct/BioGRID) [PMID 26496610].
SS18L2 interacts with SLC16A10 (BioGRID) [PMID 33961781]; SMARCA2 (IntAct/BioGRID) [PMID 33961781, 35016035]; SMARCA4 (IntAct/BioGRID) [PMID 33961781, 35016035]; SMARCB1 (BioGRID) [PMID 33961781]; SMARCC1 (BioGRID) [PMID 33961781]; SMARCC2 (BioGRID) [PMID 33961781]; SMARCD1 (BioGRID) [PMID 33961781]; SMARCD2 (BioGRID) [PMID 33961781]; SMARCD3 (BioGRID) [PMID 33961781]; SMARCE1 (BioGRID) [PMID 33961781]; TIGD6 (IntAct/BioGRID) [PMID 26496610]; TMEM17 (IntAct/BioGRID) [PMID 32296183]; UBE2O (BioGRID) [PMID 34921745]; YPEL5 (IntAct/BioGRID) [PMID 26496610]; YY1AP1 (IntAct/BioGRID) [PMID 28514442, 32296183, 33961781, 35016035]; ZMYM2 (BioGRID) [PMID 32891193]; ZNF524 (BioGRID) [PMID 33961781]; ZNFX1 (IntAct/BioGRID) [PMID 26496610].